Perognathus flavescens: curated Gene Ontology annotations
Source: UniProt-GOA
Evidence codes: ISS sequence or structural similarity

mitochondrial inner membrane (cellular component, GO:0005743)
- MT-CYB (Cytochrome b): located in, ISS
